# MP_ABNORMAL_PRIMARY_SOMATOSENSORY_CORTEX_MORPHOLOGY

Organism: Mus musculus
Source: MSigDB 2026.2.Mm, Mammalian Phenotype Ontology

any structural anomaly of the area of the postcentral gyrus and central sulcus that is involved in somatic sensation

Members (16):
Adcy1 Aspm Bdnf Bhlhe22 Dlg3 Epha4 Gap43 Grin2b Lef1 Nr2f1 Ntrk2 Pantr2 Plxna4 Rims1 Slc6a4 Ube3b

Exact source: MP:0000860
